FOXN3 (forkhead box N3)
Homo sapiens, ChEA3 tissue library, lung

Content: genes co-expressed with the factor in samples of this tissue

Co-expressed genes (300):
TBC1D2B, SMARCA2, FMNL3, SNRK, ITGA8, SYNE3, TRPC3, CCNI, FRY, ROCK1, TRIM69, PRICKLE2, PRDM2, HYCC2, SH3BP5, DAAM2, VWF, AKAP13, TACC1, ZEB2, RP11-443I9.1, ARHGAP31, PRKG1, HNRNPA1P63, IRAK3,
HIPK3, AL360294.1, GFOD1, GAS7, C1QTNF7, PSMA6P2, KCTD12, SLC25A34, FAM78A, PLEKHA2, SSPN, SUSD6, TRMT112P6, PEX1, AC016700.4, RFTN1, TRANK1, CREBRF, PTEN, NCOA1, TCF4, RGS5, SPPL2A, CYP4V2, CACNA1C,
LAMA2, FGD5, NCKAP1L, RAI2, NHSL2, MPEG1, NKD1, AC006978.6, INO80D, OR6R2P, C1orf21, SPON1, CD33, KLHL24, CELF2, KIAA0040, POFUT4, DOCK4, MAN1A1, HERC1, LRATD1, DOCK8, STAG3L2, RPS4XP1, CIITA,
STAT2, SHE, HAPSTR1, HECA, FBXL3, CMKLR1, VASH1, PLXDC2, NFASC, QKI, NFATC3, AP4S1, SHROOM4, DPYD, PTPRB, SAMHD1, TNS1, ANP32BP1, MAP3K3, MAMDC2, PTPRG, NUDT3, ZNF619, BMPR2, TP53INP1,
PJA2, MAN1C1, SLC12A6, KAT6B, SCN7A, CTD-2186M15.1, ST6GALNAC6, TGFBR3, ARHGEF6, ZNF608, EPHA4, ZFYVE26, PIK3R1, ITPKB, SASH1, ACSM5, ZCCHC24, RP11-745O10.4, SPATA13, MORC3, IL17RA, COL6A6, DOCK2, CAPN3, MINDY2,
CD302, FLI1, VSTM4, RBMS1, UBR2, PDPK1, SLC8A1, WDFY4, IQSEC1, DDX6, CCDC69, NRP2, C14orf132, SEMA6A, DCHS1, SPEN, HEG1, EFCAB14, CREB1, UTRN, ERAP1, PTGES3P1, EPS15, PPP1R2, USF3,
SOS2, STARD5, FCHSD2, ITPR1, RUNX1T1, RP11-497H16.7, PDZD2, LYZ, ANKRD6, CFHR1, FMO2, RP4-725G10.3, CFLAR, TMF1, SSH2, LMOD1, FZD4, TLR2, STX7, PREX2, ZNF264, CASS4, SIGLEC6, PGR, CCND2,
PODN, RC3H1, PHACTR2, ZNF106, APOL6, DISC1, CCM2L, FRMD4A, BTN3A3, GANC, CR1, LGALS9, IGSF10, LDB2, AFF3, RASSF2, LBH, PPM1K, RP11-2I17.1, GBP4, CD93, TGFBR2, KLF9, AP000347.2, ANOS1,
LRP1, MGAT4A, ADH1A, MEF2A, ZNF154, FYCO1, ADA2, ELMO1, ABCA8, BTN3A1, HIPK1, ITGAL, ITIH4, EVI5, TRIM66, LPAR6, TNRC6C, SETBP1, TRIM22, CH17-472G23.4, GOLM2, IL1R1, CALCRL, RP11-343C2.7, GBGT1,
ADAP2, TXNIP, ZNF641, SMAD4, CTSO, SLIT3, RGL1, MTMR10, MYH11, NPHP3, SETP3, ERG, PREX1, EVL, EIF4EBP2, ZCCHC2, RP11-668G10.2, IFIT5, FCGR1A, DOCK11, MARF1, SERINC1, TMT1A, HMCN1, ABI3BP,
LIMD1, CD4, ENTPD1, PLCL2, DIPK2B, TBX5, ACACB, ITM2B, LRIG1, AFF1, MAML2, RAB44, DYRK1A, CRY2, HSFY2, A2M, SLFN11, SH3PXD2A, MYCBP2, MTMR3, FOXP1, RP11-106M3.2, LMCD1, KANSL1L, CALM1,
RASGEF1B, CH17-385C13.2, ABCA6, SIGLEC10, HECW2, PLEKHM3, MR1, RP11-231C14.6, DLC1, SPARCL1, PGA4, CADM3, CELF6, ATXN1, PCSK7, GNB4, COLEC12, GRK5, TEK, GIMAP8, RPS6KA2, ADD1, CDKL5, KMT2E, PCNX1
